photoreceptor cell R5
Drosophila melanogaster, FlyBase phenotype annotations (phenotypic class, or the anatomical structure affected)

Outer photoreceptor cell of the adult eye whose rhabdomere is located at a non-right angle vertex of the shorter of the two parallel sides of the trapezoid of rhabdomeres in each ommatidium. It has a single axon that projects along a single lamina optic cartridge (Fischbach and Dittrich, 1989; Wolff and Ready, 1993).

Identifier: FBbt:00004221
Synonyms: lamina receptor cell R5; R5
Parent terms: is a outer photoreceptor cell
Child terms with annotated genes: rhabdomere R5 (19); photoreceptor cell R5 stalk (1)

Genes whose perturbation gives this phenotype (64):
- Abi (Abelson interacting protein): Abi<Δ20> (third instar larval stage) PMID:21900504
- aop (anterior open): aop<ACT.GMR> PMID:10655223; aop<e2d> PMID:8575295; aop<S2382> PMID:8722784; 2 more
- aos (argos): aos<152> PMID:8812105; aos<Δ5> (somatic clone) PMID:1606617; aos<Δ6> (somatic clone) PMID:1606617; 2 more
- Apc (APC-like): Apc<Q8> PMID:9657150
- ari-1 (ariadne 1): ari-1<3747> (somatic clone) PMID:10880484
- B-H1 (BarH1): B-H1<sev.PH> PMID:9705222
- ben (bendless): ben<1> PMID:8182464
- bif (bifocal): bif<R38> PMID:12467587; bif<R47> PMID:16280124; bif<R47> PMID:12467587; 2 more
- brn (brainiac): brn<l.6P6> PMID:16182276
- CadN (Cadherin-N): CadN<unspecified> (somatic clone) PMID:11683994
- Cds (CDP-diacylglycerol synthase): Cds<1> PMID:7816135
- CSN5 (COP9 signalosome subunit 5): CSN5<quo-1> (somatic clone) PMID:11779478; CSN5<quo-1> PMID:11779478
- dac (dachshund): dac<1> PMID:7821215; dac<P> PMID:7821215
- Delta (delta): Delta<RevF10> (somatic clone) PMID:11463374
- diva (divagari): diva<1> PMID:7857635; diva<2> PMID:7857635
- dock (dreadlocks): dock<04723> PMID:10595512; dock<04723> PMID:9482841
- Dsor1 (Downstream of raf1): Dsor1<XS520> PMID:8722784
- eddy (eddy): eddy<1> PMID:7857635
- Egfr (Epidermal growth factor receptor): Egfr<03033> (somatic clone) PMID:12636917; Egfr<unspecified> (somatic clone) PMID:12636917; Egfr<05351> (somatic clone) PMID:12636917
- egh (egghead): egh<3> PMID:16182276; egh<7> PMID:16182276; egh<9pp4> PMID:16182276
- eql (equatorial-less): eql<2> PMID:7796535; eql<2> (somatic clone) PMID:7796535
- esc (extra sexcombs): esc<ΔGH> (somatic clone) PMID:9343430
- faf (fat facets): faf<BX4> (ectopic) PMID:9431804
- fzr (fizzy-related): fzr<x-3> PMID:8885197
- Jra (Jun-related antigen): Jra<S82A.T92A.T107A.hs.sev> PMID:8670899
- klar (klarsicht): klar<marb-CD4> PMID:7956836
- Lar (Leukocyte-antigen-related-like): Lar<451> (somatic clone) PMID:11683994
- limbo (limbo): limbo<1> PMID:7857635
- lz (lozenge): lz<Sprite> PMID:11144353; lz<K> PMID:27747375
- Moe (Moesin): Moe<G0323> (third instar larval stage) PMID:23544124
- msn (misshapen): msn<102> (somatic clone) PMID:10595512
- N (Notch): N<act.sev> PMID:11114517; N<act.sev> PMID:10028968; N<icd.hs> PMID:11114517
- ninaA (neither inactivation nor afterpotential A): ninaA<3> PMID:1913822
- ninaE (neither inactivation nor afterpotential E): ninaE<ΔAsn20> PMID:8038132; ninaE<17> PMID:1608933
- norpA (no receptor potential A): norpA<P24> PMID:8617767
- not (non-stop): not<1> PMID:7857635; not<02069> PMID:7857635
- Nrt (Neurotactin): Nrt<M100> (somatic clone) PMID:9671493
- ort (ora transientless): ort<1> PMID:2437266; ort<1> PMID:2004416
- otk (off-track): otk<3> (somatic clone) PMID:15456725
- pnt (pointed): pnt<Δ88> (somatic clone) PMID:12636917
- Ptp69D (Protein tyrosine phosphatase 69D): Ptp69D<unspecified> PMID:10230791; Ptp69D<H24> (somatic clone) PMID:10648243; Ptp69D<1> (somatic clone) PMID:10230791
- Raf (Raf oncogene): Raf<11> (somatic clone) PMID:12636917; Raf<1> PMID:8013459; Raf<12> PMID:7859287; 3 more
- Rap1 (Rap1 GTPase): Rap1<R-1> PMID:1934069; Rap1<rvB3> (somatic clone, increased number) PMID:22355117
- Ras64B (Ras oncogene at 64B): Ras64B<V12.sev> PMID:1311054
- Ras85D (Ras oncogene at 85D): Ras85D<ΔC40B> (somatic clone) PMID:12636917; Ras85D<V12.sev.3sE> PMID:1311054; Ras85D<V12.sev> PMID:1311054
- rasp (rasp): rasp<T802> PMID:23902690; rasp<T392> (somatic clone, third instar larval stage) PMID:16459296
- rdgA (retinal degeneration A): rdgA<3>; rdgA<1> PMID:9183747; rdgA<1>
- rdgB (retinal degeneration B): rdgB<5>; rdgB<2> PMID:9221785; rdgB<9>; 5 more
- retn (retained): retn<89.GAL4> (somatic clone) PMID:15576402
- rl (rolled): rl<1> PMID:8124723
- ro (rough): ro<sev.PI> (ectopic) PMID:1974228; ro<1> (precursor) PMID:9651479; ro<sev.PII> (ectopic) PMID:1974228; 1 more
- sbb (scribbler): sbb<2> (somatic clone) PMID:10804172; sbb<1> (somatic clone) PMID:10804172; sbb<k00702> PMID:10811916; 5 more
- Sema1a (Semaphorin 1a): Sema1a<k13702> PMID:15456725; Sema1a<Δcyto.UAS.Tag:MYC> PMID:16611816
- sens (senseless): sens<E2> (somatic clone) PMID:14711872
- shakB (shaking B): shakB<2> PMID:12177205
- sli (slit): sli<k04807b>; sli<k04807b> PMID:15525663
- Sos (Son of sevenless): Sos<x122> PMID:1846090; Sos<34Ea-7> PMID:1846090; Sos<ex63> PMID:1846090
- spi (spitz): spi<3> PMID:9845371; spi<SC1> PMID:9053310; spi<SC1> PMID:7833285; 6 more
- stg (string): stg<hwy> (ectopic)
- svp (seven up): svp<1> PMID:11144353
- trp (transient receptor potential): trp<P365> PMID:15342118
- vid (visual system disorganizer): vid<1> PMID:9226435
- Vps4 (Vacuolar protein sorting 4): Vps4<3B1> (somatic clone, third instar larval stage) PMID:25790850
- wgn (wengen): wgn<22> (third instar larval stage) PMID:23544124

Further genes annotated to more specific terms (13):
- Cnx99A (Calnexin 99A)
- ktub (king tubby)
- Lrpprc2 (Leucine-rich pentatricopeptide repeat containing 2)
- mbl (muscleblind)
- ninaG (ninaG)
- oc (ocelliless)
- PIP82 (PIP82)
- prom (prominin)
- Rab6 (Rab6)
- rdgB::Rnor\Pitpna
- rdgC (retinal degeneration C)
- Su(rdgB)116 (Su(rdgB)116)
- ttk (tramtrack)
